Organism: Homo sapiens
Source: Enrichr library Rummagene kinases
Set type: gene sets mined from supplementary tables of open-access papers
Resource: https://rummagene.com/

Genes (30):
- NPAS2 (neuronal PAS domain protein 2)
- SOX13 (SRY-box transcription factor 13)
- NCAPH2 (non-SMC condensin II complex subunit H2)
- FOXA2 (forkhead box A2)
- CELSR1 (cadherin EGF LAG seven-pass G-type receptor 1)
- GNA11 (G protein subunit alpha 11)
- SET (SET nuclear proto-oncogene)
- TBX2 (T-box transcription factor 2)
- STK10 (serine/threonine kinase 10)
- RUBCNL (rubicon like autophagy enhancer)
- SASH1 (SAM and SH3 domain containing 1)
- SYDE1 (synapse defective Rho GTPase activating protein 1)
- PRDX2 (peroxiredoxin 2)
- EHD2 (EH domain containing 2)
- IL1B (interleukin 1 beta)
- CELSR3 (cadherin EGF LAG seven-pass G-type receptor 3)
- STAB1 (stabilin 1)
- ABHD6 (abhydrolase domain containing 6, acylglycerol lipase)
- BCAM (basal cell adhesion molecule (Lutheran blood group))
- PLXND1 (plexin D1)
- E2F4 (E2F transcription factor 4)
- CSPG5 (chondroitin sulfate proteoglycan 5)
- UNC5B (unc-5 netrin receptor B)
- SCYL3 (SCY1 like pseudokinase 3)
- PRR14 (proline rich 14)
- OGFOD2 (2-oxoglutarate and iron dependent oxygenase domain containing 2)
- SETSIP (SET like protein)
- WDTC1 (WD and tetratricopeptide repeats 1)
- PPP1R16B (protein phosphatase 1 regulatory subunit 16B)
- WRAP53 (WD repeat containing antisense to TP53)

Set: PMC3470785-NIHMS377161-supplement-14.pdf-292-PRKD2 PRKD2
Study: PMC3470785
